Organism: Mus musculus
Source: Mouse Genome Informatics, Mammalian Phenotype annotations of single-gene genotypes
Further genes annotated only to more specific terms: 1108

Genes whose perturbation gives this phenotype (134):
- Ache (acetylcholinesterase): Ache<tm4Pata>/Ache<tm4Pata> PMID:16289062; Ache<tm4Pata>/Ache<tm4Pata> PMID:19357277
- Agtpbp1 (ATP/GTP binding protein 1): Agtpbp1<pcd-6J>/Agtpbp1<pcd-6J>
- Aire (autoimmune regulator): Aire<tm1Pltn>/Aire<tm1Pltn> PMID:11854172
- Ak9 (adenylate kinase 9): Ak9<em1Mdj>/Ak9<em1Mdj> PMID:38100419
- Akap12 (A kinase anchor protein 12): Akap12<tm1Ihg>/Akap12<tm1Ihg> PMID:18593908
- Alm (anterior lenticonus with microphthalmia): Alm/Alm<+> PMID:7035547
- Ank1 (ankyrin 1, erythroid): Ank1<nb>/Ank1<nb>; Ank1<nb>/Ank1<nb> PMID:6763106
- Aqp2 (aquaporin 2): Aqp2<cph>/Aqp2<cph> PMID:16641094
- at (atrichosis): at/at
- Atm (ataxia telangiectasia mutated): Atm<tm1Pmc>/Atm<tm1Pmc> PMID:9582124
- Atp2b2 (ATPase, Ca++ transporting, plasma membrane 2): Atp2b2<dfw-2J>/Atp2b2<dfw-2J> PMID:9325047
- Atp9a (ATPase, class II, type 9A): Atp9a<em1Bcgen>/Atp9a<em1Bcgen> PMID:36604604
- Bbs5 (Bardet-Biedl syndrome 5): Bbs5<tm1a(EUCOMM)Wtsi>/Bbs5<tm1a(EUCOMM)Wtsi> PMID:33560420
- Bicc1 (BicC family RNA binding protein 1): Bicc1<m1Btlr>/Bicc1<m1Btlr>
- Bmal1 (basic helix-loop-helix ARNT like 1): Bmal1<tm1Bra>/Bmal1<tm1Bra> PMID:16847346
- Cacna1a (calcium channel, voltage-dependent, P/Q type, alpha 1A subunit): Cacna1a<tg>/Cacna1a<tg> PMID:13950100
- cb: cb/cb
- Cbfa2t2 (CBFA2/RUNX1 translocation partner 2): Cbfa2t2<em1Dare>/Cbfa2t2<em1Dare> PMID:27281218
- Cbx3 (chromobox 3): Cbx3<Gt(ROSANBetageo)10C2Masn>/Cbx3<Gt(ROSANBetageo)10C2Masn> PMID:17644066
- Ccnb1ip1 (cyclin B1 interacting protein 1): Ccnb1ip1<mei4>/Ccnb1ip1<mei4> PMID:12855593
- Cdk2 (cyclin dependent kinase 2): Cdk2<tm1Sgo>/Cdk2<tm1Sgo> PMID:12923533; Cdk2<tm1Kald>/Cdk2<tm1Kald> PMID:18787066
- Clcn1 (chloride channel, voltage-sensitive 1): Clcn1<adr-mto6J>/Clcn1<adr-mto6J>
- Col4a1 (collagen, type IV, alpha 1): Col4a1<Bru>/Col4a1<+>
- Cpe (carboxypeptidase E): Cpe<fat>/Cpe<fat> PMID:2250094
- Cplx1 (complexin 1): Cplx1<tm2Bros>/Cplx1<tm2Bros> PMID:11163241
- Cpsf6 (cleavage and polyadenylation specific factor 6): Cpsf6<em1Bcgen>/Cpsf6<+> PMID:38416782
- Dbf (doublefoot): Dbf/Dbf<+>
- Ddr2 (discoidin domain receptor family, member 2): Ddr2<tm1.1(cre/Esr1*)Rcow>/Ddr2<tm1.1(cre/Esr1*)Rcow> PMID:24993042; Ddr2<tm1a(EUCOMM)Wtsi>/Ddr2<tm1a(EUCOMM)Wtsi> PMID:27264173; Ddr2<tm1b(EUCOMM)Wtsi>/Ddr2<tm1b(EUCOMM)Wtsi> PMID:27264173
- Dmc1 (DNA meiotic recombinase 1): Dmc1<tm1Jcs>/Dmc1<tm1Jcs> PMID:9660953; Dmc1<tm1Tkm>/Dmc1<tm1Tkm> PMID:9660954
- Dnmt3l (DNA methyltransferase 3-like): Dnmt3l<tm1Enl>/Dnmt3l<tm1Enl> PMID:11934864; Dnmt3l<tm1Bes>/Dnmt3l<tm1Bes> PMID:11719692; Dnmt3l<tm1Scot>/Dnmt3l<tm1Scot> PMID:15753313
- Duox2 (dual oxidase 2): Duox2<thyd>/Duox2<thyd> PMID:17440044
- Efemp1 (epidermal growth factor-containing fibulin-like extracellular matrix protein 1): Efemp1<tm2Lmar>/Efemp1<tm2Lmar> PMID:17872905
- Ercc1 (excision repair cross-complementing rodent repair deficiency, complementation group 1): Ercc1<tm2Jhjh>/Ercc1<tm2Jhjh> PMID:9197240
- Esr1 (estrogen receptor 1 (alpha)): Esr1<tm1Arnal>/Esr1<tm1Arnal> PMID:19188600; Esr1<tm5.1Ksk>/Esr1<tm5.1Ksk> PMID:29122548
- Evc (EvC ciliary complex subunit 1): Evc<tm1Jago>/Evc<tm1Jago> PMID:17660199
- Fancd2 (Fanconi anemia, complementation group D2): Fancd2<tm1Hou>/Fancd2<tm1Hou> PMID:21734703
- Fancg (Fanconi anemia, complementation group G): Fancg<tm1Ada>/Fancg<tm1Ada> PMID:11719385
- Fgf23 (fibroblast growth factor 23): Fgf23<tm1Tyam>/Fgf23<tm1Tyam> PMID:14966565
- Foxj1 (forkhead box J1): Foxj1<tm1Bph>/Foxj1<tm1Bph> PMID:9739041
- fsq: fsq/fsq
- Gadd45g (growth arrest and DNA-damage-inducible 45 gamma): Gadd45g<tm1Mhol>/Gadd45g<tm1Mhol> PMID:23102581; Gadd45g<tm1Jni>/Gadd45g<tm1Jni> PMID:23102580
- Gfus (GDP-L-fucose synthase): Gfus<tm1Jbl>/Gfus<tm1Jbl> PMID:12186857
- Ggt1 (gamma-glutamyltransferase 1): Ggt1<dwg>/Ggt1<dwg>
- Gnao1 (guanine nucleotide binding protein, alpha O): Gnao1<tm1Lbi>/Gnao1<tm1Lbi> PMID:9501252
- Gng13 (guanine nucleotide binding protein (G protein), gamma 13): Gng13<tm1(KOMP)Vlcg>/Gng13<tm1(KOMP)Vlcg> PMID:25416620
- Gsx1 (GS homeobox 1): Gsx1<tm1Ssp>/Gsx1<tm1Ssp> PMID:8631293
- Hcn2 (hyperpolarization-activated, cyclic nucleotide-gated K+ 2): Hcn2<ap>/Hcn2<ap> PMID:21593326
- Hdlk: Hdlk/Hdlk
- Hfm1 (helicase for meiosis 1): Hfm1<Gt(OST347241)Lex>/Hfm1<Gt(OST347241)Lex> PMID:23555294
- Hmga2 (high mobility group AT-hook 2): Hmga2<pg>/Hmga2<pg>
- hml: hml/hml PMID:21179397
- Hmox1 (heme oxygenase 1): Hmox1<tm1Poss>/Hmox1<tm1Poss> PMID:9380735
- Hnf1a (HNF1 homeobox A): Hnf1a<tm1.1Ylee>/Hnf1a<tm1.1Ylee> PMID:9566924; Hnf1a<tm2Ylee>/Hnf1a<tm2Ylee> PMID:12529398; Hnf1a<tm1.1Ylee>/Hnf1a<tm2Ylee> PMID:12529398
- Hoxa11 (homeobox A11): Hoxa11<tm1Ssp>/Hoxa11<tm1Ssp> PMID:7789268
- Hoxa13 (homeobox A13): Hoxa13<Hd>/Hoxa13<Hd> PMID:5519671
- hy2 (hydrocephalus 2): hy2/hy2
- Igf1 (insulin-like growth factor 1): Igf1<tm2Arge>/Igf1<tm2Arge> PMID:19033454
- Kif18a (kinesin family member 18A): Kif18a<gcd2>/Kif18a<gcd2> PMID:12855593; Kif18a<gcd2>/Kif18a<gcd2> PMID:16822657; Kif18a<gcd2>/Kif18a<gcd2> PMID:25824710
- Kiss1r (KISS1 receptor): Kiss1r<Gt1Stei>/Kiss1r<Gt1Stei> PMID:17699664
- Kit (Kit proto-oncogene receptor tyrosine kinase): Kit<tm1Bsm>/Kit<tm1Bsm> PMID:10716931; Kit<W-Btlr>/Kit<W-Btlr>; Kit<W-39J>/Kit<W-40J> PMID:7274658; 7 more
- Kitl (kit ligand): Kitl<Sl-d>/Kitl<Sl-d> PMID:1711207; Kitl<Sl>/Kitl<Sl-d> PMID:1170085; Kitl<Sl>/Kitl<Sl> PMID:1170085
- Kl (klotho): Kl<kl>/Kl<kl> PMID:9363890
- Klf3 (Kruppel-like transcription factor 3 (basic)): Klf3<tm1Merc>/Klf3<tm1Merc> PMID:23716600
- Lep (leptin): Lep<ob>/Lep<ob> PMID:6393185; Lep<m1Yst>/Lep<m1Yst> PMID:21151569; Lep<tm1.2Gvcao>/Lep<tm1.2Gvcao> PMID:25116704
- Lepr (leptin receptor): Lepr<tm1Chua>/Lepr<tm1Chua> PMID:15389315; Lepr<tm1.2Chua>/Lepr<tm1.2Chua> PMID:15389315; Lepr<db-3J>/Lepr<db-3J> PMID:6993269; 4 more
- Lgr4 (leucine-rich repeat-containing G protein-coupled receptor 4): Lgr4<Gt(pGT0TMpfs)1Wcs>/Lgr4<Gt(pGT0TMpfs)1Wcs> PMID:15192078
- Lhb (luteinizing hormone beta): Lhb<tm1Kmr>/Lhb<tm1Kmr> PMID:15569941
- Lhx9 (LIM homeobox protein 9): Lhx9<tm1Lmgd>/Lhx9<tm1Lmgd> PMID:10706291
- Lmna (lamin A): Lmna<tm1.1Otin>/Lmna<tm1.1Otin> PMID:22030750
- Lmx1a (LIM homeobox transcription factor 1 alpha): Lmx1a<dr-J>/Lmx1a<dr-J>
- Lrrc8a (leucine rich repeat containing 8A VRAC subunit A): Lrrc8a<tm1.1Geha>/Lrrc8a<tm1.1Geha> PMID:24752297
- Mark2 (MAP/microtubule affinity regulating kinase 2): Mark2<Gt(pSABetageo)38Bss>/Mark2<Gt(pSABetageo)38Bss> PMID:10491259
- Mcph1 (microcephaly, primary autosomal recessive 1): Mcph1<tm1.1Zqw>/Mcph1<tm1.1Zqw> PMID:21947081
- Mirc33: Mirc33<tm1.1Wtsi>/Mirc33<tm1.1Wtsi> PMID:30346946
- Mmp14 (matrix metallopeptidase 14 (membrane-inserted)): Mmp14<m1Btlr>/Mmp14<m1Btlr>
- Mpz (myelin protein zero): Mpz<ttrr>/Mpz<ttrr>
- Neil1 (nei endonuclease VIII-like 1 (E. coli)): Neil1<tm1Rsld>/Neil1<tm1Rsld> PMID:16446448
- Nek7 (NIMA (never in mitosis gene a)-related expressed kinase 7): Nek7<M1Btlr>/Nek7<M1Btlr> PMID:26642356
- Npc1 (NPC intracellular cholesterol transporter 1): Npc1<m1N>/Npc1<m1N> PMID:11984826
- Nr5a1 (nuclear receptor subfamily 5, group A, member 1): Nr5a1<tm1.1Hain>/Nr5a1<tm1.1Hain> PMID:21820362
- Nuca (dominant nuclear cataract): Nuca/Nuca<+> PMID:7035547
- Nudcd3 (NudC domain containing 3): Nudcd3<em1(IMPC)Wtsi>/Nudcd3<em1(IMPC)Wtsi> PMID:38787962
- Oca2 (oculocutaneous albinism II): Oca2<p-6H>/Oca2<p-6H> PMID:5565073
- Pcna (proliferating cell nuclear antigen): Pcna<tm1Jcbs>/Pcna<tm1Jcbs> PMID:17664295
- Pex7 (peroxisomal biogenesis factor 7): Pex7<tm1Rjaw>/Pex7<tm1Rjaw> PMID:12915479
- Pgap1 (post-GPI attachment to proteins 1): Pgap1<oto>/Pgap1<oto> PMID:19593386
- Pkd1 (polycystin 1, transient receptor potential channel interacting): Pkd1<tm1Hung>/Pkd1<tm1Hung> PMID:16400024
- Porcn (porcupine O-acyltransferase): Porcn<Gt(CSD256)Byg>/Y PMID:22412863
- Pou1f1 (POU domain, class 1, transcription factor 1): Pou1f1<dw>/Pou1f1<dw> PMID:16577229
- Prkar1a (protein kinase, cAMP dependent regulatory, type I, alpha): Prkar1a<tm1.1Lsk>/Prkar1a<+> PMID:15930266
- Prkra (protein kinase, interferon inducible double stranded RNA dependent activator): Prkra<lear-3J>/Prkra<lear-3J>
- Prm1 (protamine 1): Prm1<tm1Eddy>/Prm1<+> PMID:11326282
- Prm2 (protamine 2): Prm2<tm1Eddy>/Prm2<+> PMID:11326282
- Psmc3ip (proteasome (prosome, macropain) 26S subunit, ATPase 3, interacting protein): Psmc3ip<tm1Rdco>/Psmc3ip<tm1Rdco> PMID:14667414
- Ptch1 (patched 1): Ptch1<tm2Mps>/Ptch1<tm2Mps> PMID:12648487
- Pth2 (parathyroid hormone 2): Pth2<tm1Vlcg>/Pth2<tm1Vlcg> PMID:18483145
- Ptprj (protein tyrosine phosphatase receptor type J): Ptprj<tm1.2Weis>/Ptprj<tm1.2Weis> PMID:18249142
- Rad51c (RAD51 paralog C): Rad51c<tm1Sks>/Rad51c<tm1.1Sks> PMID:17312021
- Rbm46 (RNA binding motif protein 46): Rbm46<em1Rpc>/Rbm46<em1Rpc> PMID:36129965
- Rec8 (REC8 meiotic recombination protein): Rec8<mei8>/Rec8<mei8> PMID:15515002
- Reln (reelin): Reln<rl>/Reln<rl> PMID:4644329
- Rps6ka3 (ribosomal protein S6 kinase A3): Rps6ka3<tm1Ljg>/Y PMID:12765942; Rps6ka3<tm1Ljg>/Rps6ka3<tm1Ljg> PMID:12765942
- Rtp1 (receptor transporter protein 1): Rtp1<tm1.1Hmat>/Rtp1<tm1.1Hmat>
- Rtp2 (receptor transporter protein 2): Rtp2<tm1Hmat>/Rtp2<tm1Hmat>
- Sh3pxd2b (SH3 and PX domains 2B): Sh3pxd2b<nee>/Sh3pxd2b<nee> PMID:19669234; Sh3pxd2b<tm1.1Arte>/Sh3pxd2b<tm1.1Arte> PMID:27711054
- sims: sims/sims
- Slc12a6 (solute carrier family 12, member 6): Slc12a6<tm1Dlp>/Slc12a6<tm1Dlp> PMID:12368912; Slc12a6<tm1.1Garo>/Slc12a6<tm1.1Garo> PMID:22423107
- Slc45a2 (solute carrier family 45, member 2): Slc45a2<uw-bls>/Slc45a2<uw-bls>
- Smarca2 (SWI/SNF related BAF chromatin remodeling complex subunit ATPase 2): Smarca2<tm1Mya>/Smarca2<tm1Mya> PMID:9843504
- Smc1b (structural maintenance of chromosomes 1B): Smc1b<tm1Jess>/Smc1b<tm1Jess> PMID:15146193
- Smtn (smoothelin): Smtn<tm1Gve>/Smtn<tm1Gve> PMID:16285958
- Snap25 (synaptosomal-associated protein 25): Snap25<tm2Mcw>/Snap25<tm2Mcw> PMID:15470145
- Spast (spastin): Spast<tm1.1Jme>/Spast<tm1.1Jme> PMID:17101632
- Spata22 (spermatogenesis associated 22): Spata22<repro42>/Spata22<tm1a(KOMP)Wtsi> PMID:28297563; Spata22<tm1a(KOMP)Wtsi>/Spata22<tm1a(KOMP)Wtsi> PMID:28297563
- Spdya (speedy/RINGO cell cycle regulator family, member A): Spdya<tm1.1Klad>/Spdya<tm1.1Klad> PMID:28031483
- Spta1 (spectrin alpha, erythrocytic 1): Spta1<sph-ha>/Spta1<sph-ha>; Spta1<sph-ha>/Spta1<sph-ha> PMID:6763106; Spta1<sph>/Spta1<sph> PMID:6763106
- Sptb (spectrin beta, erythrocytic): Sptb<ja>/Sptb<ja> PMID:6763106
- Ss18l1 (SS18, nBAF chromatin remodeling complex subunit like 1): Ss18l1<tm1Ghsh>/Ss18l1<tm1Ghsh> PMID:14716005
- Stmn2 (stathmin-like 2): Stmn2<em1Jmi>/Stmn2<em1Jmi> PMID:35767949
- Syce1 (synaptonemal complex central element protein 1): Syce1<em1Rrca>/Syce1<em1Rrca> PMID:32402064
- Syt2 (synaptotagmin II): Syt2<m1Ingm>/Syt2<m1Ingm> PMID:16642042
- Terc (telomerase RNA component): Terc<tm1Rdp>/Terc<tm1Rdp> PMID:10064584
- Tgfb1 (transforming growth factor, beta 1): Tgfb1<tm1(Tgfb3)Kul>/Tgfb1<tm1(Tgfb3)Kul> PMID:24056369
- tm (tremulous): tm/tm PMID:14086174
- tmgc28: tmgc28/tmgc28
- Tnrc6b (trinucleotide repeat containing 6b): Tnrc6b<Gt(IST12075C8)Tigm>/Tnrc6b<Gt(IST12075C8)Tigm> PMID:28811219
- Trim37 (tripartite motif-containing 37): Trim37<Gt(RRO307)Byg>/Trim37<Gt(RRO307)Byg> PMID:27044324
- Trip13 (thyroid hormone receptor interactor 13): Trip13<Gt(RRB047)Byg>/Trip13<Gt(RRB047)Byg> PMID:17696610; Trip13<Gt(CH0621)Wtsi>/Trip13<Gt(CH0621)Wtsi> PMID:20711356
- Vps54 (VPS54 GARP complex subunit): Vps54<wr>/Vps54<wr> PMID:7416238
- Wnt7a (WNT family member 7A): Wnt7a<m1Btlr>/Wnt7a<m1Btlr>
- Zcchc8 (zinc finger, CCHC domain containing 8): Zcchc8<em1Sgao>/Zcchc8<em1Sgao> PMID:31747613
- Zeb1 (zinc finger E-box binding homeobox 1): Zeb1<Tw>/Zeb1<+> PMID:13539273
- Zfp143 (zinc finger protein 143): Zfp143<Gt(U3Betageo)1Ruiz>/Zfp143<Gt(U3Betageo)1Ruiz> PMID:12904583
- Zglp1 (zinc finger, GATA-like protein 1): Zglp1<tm1Eem>/Zglp1<tm1Eem> PMID:16982049

Phenotype: infertility
physiological inability to produce live offspring
Identifier: MP:0001924
Synonyms: infertile; sterile; sterility
Parent terms: is a abnormal fertility/fecundity
Child terms with annotated genes: male infertility (975); female infertility (424)
